# response to retinoic acid

Organism: Gallus gallus
Source: Gene Ontology annotations
Aspect: biological process
Evidence codes: IDA direct assay; IEA electronic annotation; IMP mutant phenotype; ISM sequence model; ISS sequence or structural similarity; TAS traceable author statement

Any process that results in a change in state or activity of a cell or an organism (in terms of movement, secretion, enzyme production, gene expression, etc.) as a result of a retinoic acid stimulus.

Genes annotated directly (11):
- LHX1 (LIM homeobox 1): involved in, IDA PMID:9727493
- ALDH1A2 (aldehyde dehydrogenase 1 family member A2): involved in, IEA; ISS
- TBX5 (T-box 5): involved in, TAS PMID:14511757
- BCO1 (beta-carotene oxygenase 1): involved in, IDA (occurs in intestine) PMID:12468597
- RARA (retinoic acid receptor alpha): involved in, IDA PMID:11493540; IEA
- GATA4 (GATA binding protein 4): involved in, TAS PMID:14511757; IEA
- PITX2 (paired like homeodomain 2): involved in, IMP PMID:10500184
- ISL2 (ISL LIM homeobox 2): involved in, IDA PMID:9727493
- RBP4 (retinol binding protein 4): involved in, ISM PMID:11738088
- RARB (retinoic acid receptor beta): involved in, IDA PMID:1652423; IEA
- SHH (sonic hedgehog): involved in, IDA PMID:8269518

Genes annotated directly: involved in, IEA (11):
A0A8V0ZYL9, TIE1, GATA6, AQP3, ASCL1, CTSH, TBX2, ACER2, RXRA, HSD17B2, A0A8V1ANK8

Further genes annotated to more specific terms (19):
TESC, AQP1, TWF2, PTK2B, RET, HTRA2, SOX9, OSR1, EPHA3, STRA8, WNT7B, PTK7, ATM, BRINP2, ABL2, SNW1, BRINP3, BRINP1, ABCA1

Identifier: GO:0032526
Synonyms: response to vitamin A acid
Parent terms: is a response to lipid; is a response to oxygen-containing compound
Child terms with annotated genes: cellular response to retinoic acid (21)
